Organism: Arabidopsis thaliana
Source: Gene Ontology annotations
Aspect: biological process
Evidence codes: IBA biological aspect of ancestor; IDA direct assay; IEP expression pattern; IGI genetic interaction; IMP mutant phenotype

Genes annotated directly (19):
- AT1G80360 (Pyridoxal phosphate (PLP)-dependent transferases superfamily protein): acts upstream of or within, IMP PMID:23377040
- AT2G18010 (SAUR-like auxin-responsive protein family): involved in, IEP PMID:28586421
- AT4G25260 (Plant invertase/pectin methylesterase inhibitor superfamily protein): acts upstream of or within, IEP PMID:16565297
- AT5G10200 (ARM-repeat/Tetratricopeptide repeat (TPR)-like protein): acts upstream of or within, IDA PMID:27872246
- BBX16 (B-box type zinc finger protein with CCT domain-containing protein): acts upstream of or within, IMP PMID:23314820
- BBX21 (salt tolerance homolog2): acts upstream of or within, IMP PMID:21070414; IGI with LZF1, COP1 PMID:21301219
- COI1 (RNI-like superfamily protein): acts upstream of or within, IMP PMID:20435902
- COP1 (Transducin/WD40 repeat-like superfamily protein): acts upstream of or within, IMP PMID:8205001
- CYP83B1 (cytochrome P450, family 83, subfamily B, polypeptide 1): acts upstream of or within, IMP PMID:9165750
- HAT1 (Homeobox-leucine zipper protein 4 (HB-4) / HD-ZIP protein): involved in, IBA
- HAT2 (Homeobox-leucine zipper protein 4 (HB-4) / HD-ZIP protein): acts upstream of or within, IEP PMID:16565297 | involved in, IBA
- HAT3 (homeobox-leucine zipper protein 3): involved in, IBA
- HB-2 (homeobox protein 2): acts upstream of or within, IEP PMID:16565297 | involved in, IBA
- HB4 (homeobox-leucine zipper protein 4): acts upstream of or within, IEP PMID:16565297 | involved in, IBA
- LZF1 (light-regulated zinc finger protein 1): acts upstream of or within, IMP PMID:21070414; IGI with BBX21, COP1 PMID:21301219
- PAR1 (phy rapidly regulated 1): acts upstream of or within, IEP PMID:16565297; IEP PMID:17948056; IMP PMID:17948056 | involved in, IBA
- PAR2 (phy rapidly regulated 2): acts upstream of or within, IEP PMID:17948056; IMP PMID:17948056 | involved in, IBA
- PIL1 (phytochrome interacting factor 3-like 1): acts upstream of or within, IEP PMID:16565297
- TAA1 (uncharacterized protein): acts upstream of or within, IMP PMID:18394996

GO term: shade avoidance
Shade avoidance is a set of responses that plants display when they are subjected to the shade of another plant. It often includes elongation, altered flowering time, increased apical dominance and altered partitioning of resources. Plants are able to distinguish between the shade of an inanimate object (e.g. a rock) and the shade of another plant due to the altered balance between red and far-red light in the shade of a plant; this balance between red and far-red light is perceived by phytochrome.
Identifier: GO:0009641
Parent terms: is a response to red or far red light
